Gene list: Primary somatosensory area
Species: Mus musculus (genes given as human orthologs)
Database: Harmonizome dataset Allen Brain Atlas Adult Mouse Brain Tissue Gene Expression Profiles
Set type: tissue
Association: gene-tissue associations by differential expression of gene across tissues
Measurement: gene expression by in situ hybridization

High expression (279):
ATP6V1G2, QTMAN, SNAP25, ABCD2, LY6E, ATP2B2, MDH1, DCBLD2, JDP2, DUSP3, NETO2, ACTR1B, DPP8, GASK1B, BRSK2, MAST3, RPF2, PAF1, AFAP1L1, UNC50, UTP25, NDFIP2, NEXN, LRP1, KATNAL1,
PPM1L, LMTK2, GSC2, GAPDH, GPA33, IL17RA, TMEM14A, SMTNL1, VPS8, HECW2, BRSK1, FBXO22, GABRA1, LRRC57, BMP1, RPAP3, RETREG2, PIP5K1C, PPP1R37, ADAM18, KRT77, PEX11G, BRINP1, PDE8B, AP4S1,
TMEM42, MYO18A, ZNF382, G2E3, YPEL3, RAB6A, FAM8A1, UNC13A, MICAL1, PAK5, STARD3, ITPA, PCDHB4, PRKAG1, KCNB1, CATSPERZ, HPGDS, UBE2G1, STARD8, CYRIB, CHMP7, PAK1, RORB, TBC1D20, OVOS2P,
CAV2, CBX6, RFTN2, KCNH7, ATG4C, DDX19A, LNPK, CCNG1, HOXD12, SPIRE1, NAPA, MLLT3, LRRC4C, CCNT1, SYTL2, GPR21, EID2, AMDHD1, RTN4, CCDC166, SOAT2, ARL8B, SORL1, PIR, EPOP,
H2BC7, CHRM3, LTB, CCDC9, RHOBTB2, TTC7A, COMMD4, LASP1, RAB1A, GCA, TTLL11, SMAP1, C7orf25, CHRND, KLHDC1, EXT2, PRICKLE1, MELK, IPO7, SLC25A53, SETD3, TMEM215, FAM110D, USP44, OPCML,
NQO1, SLC30A4, ZBTB45, CCL21, ZBED3, WDR5, ASPSCR1, GAPVD1, DRP2, PTK2, FGFR1OP2, STEEP1, SEC13, CEP20, SRPK2, SLC4A11, CDH12, CCNG2, MLIP, ZNF281, CCHCR1, OPN1SW, FERRY3, ANGEL1, SPATA31F1,
RNF146, WNT10A, ARPP19, MSRB1, ADAM33, TSPAN5, COQ9, ATP1A1, EFHD2, GIPR, RALY, FYRD1, METTL13, GPR20, PDCD10, LOC101928761, AGMAT, DSN1, GPR158, FMR1, SCN1B, MRPL48, SORCS1, TVP23B, KIAA1549L,
DMTN, PPME1, CTU1, NCF2, BORCS6, DLGAP3, NDRG3, FOXO3, BANP, BRD7, DLG1, CEBPD, POLI, R3HDM1, ZDHHC8, UGT2B7, LPCAT4, ARFGAP3, ARC, HERC3, TNFAIP6, RASSF3, RNF214, MMADHC, EGLN1,
CREB3L4, DENND5B, OIP5, RAD18, KLHL20, AKIRIN1, FADD, TRMT61A, MIB1, KLF10, IRX6, ARHGEF25, CAMTA2, CDC26, ADAMTS8, IGFBP6, GIPC1, DCAF5, PLEKHA4, TRAK2, AOPEP, NUDT3, BTBD8, LOC101928220, RGS4,
TBC1D30, CACNG2, TMEM132D, EXTL1, STAP1, MAPK10, ADRB1, TMEM196, IER5, HS6ST3, OR2B11, FAAH, UTS2R, POP5, TET3, SLITRK5, ABRACL, WDR83, LIN7B, ADAP1, MBOAT2, POLR3H, CACNB4, PADI3, EIF3C,
POP1, PIP4K2A, DTWD1, STAMBP, GSDMA, SELENOK, MTX1, C11orf68, EIF4EBP1, CDPF1, RIMS1, KALRN, ITGB3, KCNT2, WASHC5, ZNF239, SYT12, KIAA0319, LRRC56, MYL4, ACAP1, HPS6, SUGCT, DPY19L1, ACVR1C,
SUSD3, ANXA11, TNPO2, LNX1

Low expression (416):
IL17RB, MGMT, MS4A3, TXNIP, MAGEB1, CBLN3, IL17RC, SLC6A4, CCL1, EXOSC1, HIGD1A, TUBE1, SLC9B1, GLB1L3, MEP1B, MASP2, NLRC5, N4BP2, LHFPL3, DNAJC19, ATF3, HLA-DQA1, TSHB, CBLIF, HOPX,
TBC1D25, MORN2, ARHGAP6, FGD6, LVRN, SLC13A3, A2M, C1QL2, DNAJC5G, OR6S1, MKRN2OS, CCDC106, GLUD1, MAPK3, GPN3, MSS51, AMIGO2, GPX7, STAT3, KLK3, STEAP3, SUV39H2, RFTN1, BPIFA1, MOGAT2,
SLC39A12, SCAPER, RGS3, AQP4, CNOT6, SNTB1, ASPN, PELO, NRG4, MLC1, BAIAP3, TAS2R42, CACFD1, SLC8B1, LHX5, SNX22, SLC45A2, SLC18A1, LCN9, GRXCR2, AXIN1, FREY1, PLA2G12A, HTR2C, FHL1,
ATP2C2, PARD6G, GNAT1, ADAM28, PDE1C, LRIG1, GFUS, EMP1, CLDN7, GMPS, ATP5PF, C4orf51, STPG4, VPS35L, FZD8, YTHDF2, GALNT17, UBALD1, ANKRD29, NOTCH3, FGFR1, NBR1, METTL21A, GABARAP, SLC22A2,
ABCC6, CRABP1, IRF7, PLA2G1B, CDKAL1, SNX20, PPP2R2B, GNGT1, CLU, CDKL4, RNASET2, TIMP1, IQCF1, SLC25A24, MICALL2, CHRNB1, RTEL1, MYL12B, SLC22A24, AKNA, TEX11, ZNF618, SLC6A16, VSX2, MMP8,
CHRM5, ADAMTS1, ZNF263, ANO6, JARID2, C19orf38, CHD7, JUN, FCGRT, ABCA12, SLC34A1, CES5A, DKK4, MAP3K20, GADD45G, CYP2E1, NFYC, PAPPA, JUNB, PCBP3, ADCY5, FADS1, HOXB13, GPR139, CD74,
VAV1, CNPY1, MT-ND3, FIGNL1, EXO5, CMTM8, NHSL1, SCARB1, VAT1L, SPARC, STX16, FCHSD2, CLRN3, PRKN, ANKUB1, MYLK, FAM162B, PCSK6, APOOL, RPN2, TULP4, SLC4A8, MMD2, CD81, HDAC11,
CYB561D2, SLC22A12, SLC5A3, DNAI7, PALB2, TMX1, POC1B, CEP112, GPC4, NDRG2, GRB10, ATP11A, COX4I2, RMDN2, EML6, TMEM184B, ZNF778, DPYSL3, PCYT2, TKTL1, CALB2, KCTD19, OR4C3, PJVK, SHD,
NTF3, QKI, SHISAL1, PRMT2, ARMH3, MCM8, TMPRSS12, S100A16, GLI3, CDC42EP5, DLX2, NTS, P2RY1, SLC26A5, BEX3, KLKB1, SNX4, ZNG1A, IGF2, IFRD2, ABCA9, CCDC171, SCAND1, GJA1, CXorf65,
RASA1, SDC4, LIMK2, GSX2, WDR6, TMEM106C, UFC1, NPR1, ITGB5, ZBTB20, GEMIN4, COX16, MACROD1, ELMO1, DCSTAMP, ANKRD10, EXD1, ZCCHC12, PLD2, TSPO, FBXL13, UBE2L3, ELOF1, NCAPG2, CDC73,
HDGF, SLC6A12, ZCRB1, HGH1, LOC730159, SMOC1, PAK2, ARL14, PLCD1, DAAM2, SPINT2, IL13RA2, CD200R1, MGP, AKR1D1, POLR2M, ASB6, DCN, SEBOX, CAPN13, WSB1, UCK1, FABP12, AHCYL2, CACNG5,
GET1, LETMD1, SIT1, MKI67, FBXL4, DIPK1C, TMEM225, ODAD4, PLPP5, SLCO3A1, SLC35B2, ECH1, CACUL1, NEDD9, ADHFE1, SOX13, LYSMD3, NRSN2, KCNH8, CCT4, PLEKHB2, TFF3, TMEM176A, NR2E3, MIMS1,
SERPINH1, C2orf81, NR4A2, KLHL34, COLEC10, PLXDC2, UBE3A, TNFSF13B, CDS2, RYR3, CDKN2C, SEMA6D, PCDHB1, RRAGA, MALL, B4GALT4, HS6ST2, DPYSL5, CLN3, MOGAT1, ZBTB41, UAP1L1, CCDC6, CFAP161, ARL10,
PMCH, WNT2B, INCENP, G3BP1, TIMP3, RLIG1, PRSS37, TYR, PLXNB2, SAMHD1, GPR171, MAGED2, GFRA1, ZNF423, HAT1, KRT14, CANX, TUBB3, GPX2, SEC61G, KRT81, CASP8AP2, TNNI3, TPPP3, FSTL1,
PRR18, CRLF2, DCP1B, RBM4, CP, SOD3, GPRC5B, PPP4C, DNAH7, ATP10B, GFAP, S100PBP, USP9X, DCC, PRSS21, HTR2B, TMUB1, STYXL1, ASPM, FFAR2, KCNE4, CD320, FBXW10, PDLIM2, HEPACAM2,
MED8, ZSWIM2, BCAN, CMBL, SLC22A13, TCF7L2, STX18, WSCD1, FIBP, CBX5, BICC1, SLFNL1, HTR4, MROH7, CRTC3, AAMP, ADAMTS16, CYP1B1, CCDC47, GPR37, PKNOX1, SLC6A11, NFIL3, TFAP2E, SPAST,
CTNNB1, TMBIM1, TRIP4, FLNA, KCNJ13, ABAT, SMS, NCAM1, STK32A, FAM89B, VIM, ATP1A2, NACA, SPOCK2, SLC25A41, TBKBP1
